Organism: Schizosaccharomyces pombe
Source: PomBase single-locus phenotype annotations

Genes whose perturbation gives this phenotype (3):
- ccs1: ccs1delta (deletion, Enzyme assay data) PMID:15107426
- sod1: sod1delta (deletion, Enzyme assay data) PMID:15107426; sod1delta (deletion, gel electrophoresis) PMID:12073089; sod1delta (deletion, Enzyme assay data) PMID:28572514; 1 more
- sod2: sod2-H185A (amino_acid_mutation, Not assayed or wild type, Enzyme assay data) PMID:21295010

Phenotype: abolished superoxide dismutase activity
A molecular function phenotype in which superoxide dismutase activity is absent.
Identifier: FYPO:0003360
Synonyms: superoxide dismutase activity abolished
Parent terms: is a abolished catalytic activity; is a abnormal superoxide dismutase activity
